Monocytoid B-cell lymphoma
Homo sapiens, DisGeNET, all sources

UMLS: C0855139
Class: Neoplastic Process

Score below 0.1, mostly text-mined (24):
- BCL2 (BCL2 apoptosis regulator)
- IGH (immunoglobulin heavy locus)
- MYD88 (MYD88 innate immune signal transduction adaptor)
- BCL6 (BCL6 transcription repressor)
- BRAF (B-Raf proto-oncogene, serine/threonine kinase)
- CHIT1 (chitinase 1)
- DDX6 (DEAD-box helicase 6)
- MNDA (myeloid cell nuclear differentiation antigen)
- PTPRD (protein tyrosine phosphatase receptor type D)
- ZAP70 (zeta chain of T cell receptor associated protein kinase 70)
- CDR3 (Cerebellar degeneration-related autoantigen-3)
- MALT1 (MALT1 paracaspase)
- PIM2 (Pim-2 proto-oncogene, serine/threonine kinase)
- TNFRSF13B (TNF receptor superfamily member 13B)
- IGHV3OR16-7 (immunoglobulin heavy variable 3/OR16-7 (pseudogene))
- IGHV3-69-1 (immunoglobulin heavy variable 3-69-1 (pseudogene))
- IGK (immunoglobulin kappa locus)
- CYP4V2 (cytochrome P450 family 4 subfamily V member 2)
- MIR223 (microRNA 223)
- MIR29A (microRNA 29a)
- MIR29B1 (microRNA 29b-1)
- MIR29B2 (microRNA 29b-2)
- LOC102723407 (immunoglobulin heavy variable 4-38-2-like)
- LOC102724971 (putative V-set and immunoglobulin domain-containing-like protein IGHV4OR15-8)
